Organism: Homo sapiens
Source: ChEA3 tissue library, colon
Content: genes co-expressed with the factor in samples of this tissue

Co-expressed genes (300):
GOLGB1, ZNF91, ZNF808, ANKRD12, GCC2, USP53, DIAPH2, NCOR1, FMN1, KIAA1217, ZFC3H1, ZNF141, BAZ2B, ARHGEF38, FGD4, KMT2C, CHD9, XRN1, INO80D, ZNF417, SYTL2, SPDYE16, ARID4A, KMT2E, SKIL,
KDM4C, SPG11, ZNF160, BRD10, FAM135A, RC3H1, TUT7, ZNF701, KIF16B, CBLB, PLA2R1, ARHGAP26, ATOSA, MAML2, VPS13D, FRYL, XIAP, CYP3A5, DYNC2I1, CCDC186, AKAP9, USF3, MCTP2, PARP4, VPS13C,
ZNF432, SYNRG, AFF1, ZNF814, ZNF292, MON2, RABGAP1L, MUC12, SLC35A3, MUC3A, DGKH, PLCE1, AKAP13, TCP11L2, ZNF254, CTTNBP2NL, AFF4, FCHO2, ARFGEF1, COBLL1, MIA3, ZNF44, ZMYM6, RNF19A, LMO7,
MUC2, SMG1P4, SECISBP2L, ZMYND8, GOLGA4, PPARA, LCOR, PRDM2, RASEF, CNST, DSC2, EDEM3, LYST, ZNF28, GAB1, PAG1, ATP8A1, PRELID2, USP54, SACK1B, NCOA2, SETDB2, DMXL1, SYTL4, UTRN,
SNAPC3, ZNF587, PCLO, ZNF440, MECOM, RREB1, PLD1, EPC1, POF1B, UBN2, MTND4P23, KIF13B, ASH1L, LRRFIP1, CREBRF, RP11-1070B7.3, NBEAL1, CAST, CFTR, LIMA1, NPIPB4, EPS15, ATF7IP, SHOC2, ZNF33A,
ZNF789, SCAF11, ANKHD1, ZKSCAN1, CLK4, PLEKHM1P1, ZBTB38, OSBPL2, ARHGAP5, SPTBN1, CH17-472G23.4, BOD1L1, IFNK, EXOC1, TMEM168, TMC7, SLC41A2, ZNF780B, BCLAF3, ATAD2B, LTN1, EEA1, GK5, HIVEP1, MAP3K13,
ITSN2, ABCA5, ZNF514, BLTP1, ATP11B, ZNF217, RP11-274B21.1, RP11-488L18.4, UBR2, ERCC5, ZNF737, CD2AP, BROX, GGNBP2, NR3C2, DPP8, FNIP2, KMT5B, EVI5, TOGARAM1, RALGAPA2, CCSER1, KAT6B, IQGAP1, SH3D19,
CTNND1, MTMR10, EXPH5, RBM39, AFDN, HEATR5B, ZNF350, CCDC91, ATP10B, SMG1P5, LY75-CD302, SLC35F5, TNRC6B, MUC17, NRIP1, DNAJC13, PRLR, RAPGEF5, ZNF736, NAALADL2, EIF4G3, MAGI3, DDX17, RP11-568K15.1, HERC4,
KDM6A, SNX13, SPAG1, CA13, NIPBL, PTPRK, DOP1A, MYO6, POLR2J3, PRR14L, CRYBG1, RP11-314N13.10, LMBRD2, KDM5B, TLN2, SCAPER, ELF1, SMG1, PEAK1, FNDC3B, POLK, ANK3, HDAC1P1, ZNF224, TMF1,
PHC3, EP300, DYRK2, GFPT1, IQGAP2, TRANK1, ZNF681, BIRC6, HECTD4, ERBIN, RALGAPA1, RPL7P14, FNIP1, ZZEF1, CTD-2245F17.3, MUC4, RCOR3, FER1L6, RNF213, RESF1, GABRE, CLMN, FEM1C, FGD6, CEP162,
ZNF845, MYO9A, ABCA10, TTC39B, SOS2, AP000350.6, PRKAA1, NOSTRIN, CATSPERB, ZNF782, SMARCA2, ALG13, MAML3, TLCD2, KRABD5, SP100, ZNF654, TAOK3, BBIP1, LARP1B, SLC10A5, ZNF611, AHNAK, ZNF462, CCDC162P,
KIAA1671, LY75, DMXL2, RNF103, KLF3, SAMD12, LNPEP, ZNF460, HMBOX1, AP000769.1, ZNF321P, BMP2K, ANKRD36BP2, TJP2, PNISR, NPHP3, UNC13B, OCLN, CNOT2, GOLGA3, VPS8, TRAPPC8, OFD1, VCPIP1, PEX13

Transcription factor: ZNF841 (zinc finger protein 841)
